# Poor suck

Organism: Homo sapiens
Source: DisGeNET, all sources
Class: Finding

Score 0.1 to 0.3 (103):
ACTA1, ATP5F1D, ATP7A, BMP4, BRAF, CACNA1A, CDH1, CHAT, CHRNA1, CHRNE, CNTN1, COL6A1, COL13A1, DES, DHCR7, DLG1, DLX4, DYRK1A, GNAS, H3-3A, HADHA, HADHB, HRAS, SNHG14, IRF6,
ITGA7, LAMB2, MECP2, MSX1, MT-TE, MYBPC1, MYL2, MYO9A, NDN, NDUFB8, NDUFS2, NONO, PEX1, PTS, NECTIN1, PEX2, PEX5, SLC18A3, SLC25A1, SMARCC2, SNAP25, SNRPN, SURF1, VAMP1, TALDO1,
TBX2, TPM2, TPM3, TRIO, UBB, MKRN3, LZTR1, COLQ, CNTNAP1, TP63, HERC2, PIGQ, HACD1, PLAA, ARHGAP29, SCO2, PQBP1, MKRN3-AS1, ZMPSTE24, CLASP1, ADNP, NPAP1, COG4, NDUFAF3, AUTS2,
HTRA2, MAP3K20, MAGEL2, SLC52A1, TRMU, ALG1, RARS2, SELENON, GATAD2B, TBC1D24, ARID1B, GRHL3, SLC5A7, RHBDF2, SLC25A22, ASXL3, TBCK, NACC1, SYT2, PWAR1, SIK1, TSEN54, UNC80, SNORD115-1, AGRN,
PWRN1, SNORD116-1, RNU4ATAC

UMLS: C1837142
